Organism: Homo sapiens
Source: Harmonizome dataset Reactome Pathways 2024
Set type: pathway
Association: protein-pathway associations from curated pathways
Measurement: association by literature curation

Genes (8):
ABCC1 NFE2L2 ABCF2 ABCG2 CREBBP EP300 ABCC3 MAFK

Set: NFE2L2 regulating MDR associated enzymes
Link: https://reactome.org/PathwayBrowser/#/R-HSA-9818032
